microRNA set: Heart failure
Species: Rattus norvegicus
Database: miEAA, MNDR mature

microRNAs (6):
rno-miR-499-5p, rno-miR-133a-3p, rno-miR-25-5p, rno-miR-222-3p, rno-miR-100-5p, rno-miR-7b
